KEGG_PATHWAYS_IN_CANCER
Homo sapiens, MSigDB 2026.2.Hs, KEGG legacy pathways

Pathways in cancer

Exact source: hsa05200

Members (325):
ABL1, AKT1, AKT2, AKT3, APC, APC2, APPL1, AR, ARAF, ARNT, ARNT2, AXIN1, AXIN2, BAD, BAX, BCL2, BCL2L1, BCR, BID, BIRC2, BIRC3, BIRC5, BMP2, BMP4, BRAF,
BRCA2, CASP3, CASP8, CASP9, CBL, CBLB, CBLC, CCDC6, CCNA1, CCND1, CCNE1, CCNE2, CDC42, CDH1, CDK2, CDK4, CDK6, CDKN1A, CDKN1B, CDKN2A, CDKN2B, CEBPA, CHUK, CKS1B, COL4A1,
COL4A2, COL4A4, COL4A6, CREBBP, CRK, CRKL, CSF1R, CSF2RA, CSF3R, CTBP1, CTBP2, CTNNA1, CTNNA2, CTNNA3, CTNNB1, CUL2, CXCL8, CYCS, DAPK1, DAPK2, DAPK3, DCC, DVL1, DVL2, DVL3,
E2F1, E2F2, E2F3, EGF, EGFR, EGLN1, EGLN2, EGLN3, ELOB, ELOC, EP300, EPAS1, ERBB2, ETS1, FADD, FAS, FASLG, FGF1, FGF10, FGF11, FGF12, FGF13, FGF14, FGF16, FGF17,
FGF18, FGF19, FGF2, FGF20, FGF21, FGF22, FGF23, FGF3, FGF4, FGF5, FGF6, FGF7, FGF8, FGF9, FGFR1, FGFR2, FGFR3, FH, FLT3, FLT3LG, FN1, FOS, FOXO1, FZD1, FZD10,
FZD2, FZD3, FZD4, FZD5, FZD6, FZD7, FZD8, FZD9, GLI1, GLI2, GLI3, GRB2, GSK3B, GSTP1, HDAC1, HDAC2, HGF, HHIP, HIF1A, HRAS, HSP90AA1, HSP90AB1, HSP90B1, IGF1, IGF1R,
IKBKB, IKBKG, IL6, ITGA2, ITGA2B, ITGA3, ITGA6, ITGAV, ITGB1, JAK1, JUN, JUP, KIT, KITLG, KLK3, KRAS, LAMA1, LAMA2, LAMA3, LAMA4, LAMA5, LAMB1, LAMB2, LAMB3, LAMB4,
LAMC1, LAMC2, LAMC3, LEF1, MAP2K1, MAP2K2, MAPK1, MAPK10, MAPK3, MAPK8, MAPK9, MAX, MDM2, MECOM, MET, MITF, MLH1, MMP1, MMP2, MMP9, MSH2, MSH3, MSH6, MTOR, MYC,
NCOA4, NFKB1, NFKB2, NFKBIA, NKX3-1, NOS2, NRAS, NTRK1, PAX8, PDGFA, PDGFB, PDGFRA, PDGFRB, PGF, PIAS1, PIAS2, PIAS3, PIAS4, PIK3CA, PIK3CB, PIK3CD, PIK3CG, PIK3R1, PIK3R2, PIK3R3,
PIK3R5, PLCG1, PLCG2, PLD1, PML, PPARD, PPARG, PRKCA, PRKCB, PRKCG, PTCH1, PTCH2, PTEN, PTGS2, PTK2, RAC1, RAC2, RAC3, RAD51, RAF1, RALA, RALB, RALBP1, RALGDS, RARA,
RARB, RASSF1, RASSF5, RB1, RBX1, RELA, RET, RHOA, RUNX1, RUNX1T1, RXRA, RXRB, RXRG, SHH, SKP2, SLC2A1, SMAD2, SMAD3, SMAD4, SMO, SOS1, SOS2, SPI1, STAT1, STAT3,
STAT5A, STAT5B, STK36, STK4, SUFU, TCF7, TCF7L1, TCF7L2, TFG, TGFA, TGFB1, TGFB2, TGFB3, TGFBR1, TGFBR2, TP53, TPM3, TPR, TRAF1, TRAF2, TRAF3, TRAF4, TRAF5, TRAF6, VEGFA,
VEGFB, VEGFC, VEGFD, VHL, WNT1, WNT10A, WNT10B, WNT11, WNT16, WNT2, WNT2B, WNT3, WNT3A, WNT4, WNT5A, WNT5B, WNT6, WNT7A, WNT7B, WNT8A, WNT8B, WNT9A, WNT9B, XIAP, ZBTB16
